microRNA set: NONMMUG001177
Species: Mus musculus
Database: miEAA, NPInter mature

microRNAs (2):
- mmu-miR-216a-5p
- mmu-miR-320-3p
